Organism: Homo sapiens
Source: MSigDB 2026.2.Hs, GO biological process

Members (57):
- ZIC3 (Zic family zinc finger 3)
- NPHP3 (nephrocystin 3)
- SRF (serum response factor)
- IFT122 (intraflagellar transport 122)
- STIL (STIL centriolar assembly protein)
- SHH (sonic hedgehog signaling molecule)
- TGFBR2 (transforming growth factor beta receptor 2)
- NOTCH2 (notch receptor 2)
- MKKS (MKKS centrosomal shuttling protein)
- EDN1 (endothelin 1)
- RYR2 (ryanodine receptor 2)
- HAND1 (heart and neural crest derivatives expressed 1)
- APELA (apelin receptor early endogenous ligand)
- GATA4 (GATA binding protein 4)
- BBS5 (Bardet-Biedl syndrome 5)
- BBS4 (Bardet-Biedl syndrome 4)
- TBX2 (T-box transcription factor 2)
- MEGF8 (multiple EGF like domains 8)
- EDNRA (endothelin receptor type A)
- MICAL2 (microtubule associated monooxygenase, calponin and LIM domain containing 2)
- MESP1 (mesoderm posterior bHLH transcription factor 1)
- VANGL2 (VANGL planar cell polarity protein 2)
- SETDB2 (SET domain bifurcated histone lysine methyltransferase 2)
- CCDC40 (coiled-coil domain 40 molecular ruler complex subunit)
- ENG (endoglin)
- NKX2-5 (NK2 homeobox 5)
- DNAAF19 (dynein axonemal assembly factor 19)
- RNF207 (ring finger protein 207)
- APLNR (apelin receptor)
- FOXH1 (forkhead box H1)
- IHH (Indian hedgehog signaling molecule)
- PKD2 (polycystin 2, transient receptor potential cation channel)
- PLXNA4 (plexin A4)
- CITED2 (Cbp/p300 interacting transactivator with ED-rich tail 2)
- NDRG4 (NDRG family member 4)
- NKX2-6 (NK2 homeobox 6)
- HES1 (hes family bHLH transcription factor 1)
- ASB2 (ankyrin repeat and SOCS box containing 2)
- SMO (smoothened, frizzled class receptor)
- DLL1 (delta like canonical Notch ligand 1)
- BBS7 (Bardet-Biedl syndrome 7)
- CCDC39 (coiled-coil domain 39 molecular ruler complex subunit)
- PITX2 (paired like homeodomain 2)
- DVL2 (dishevelled segment polarity protein 2)
- SOX18 (SRY-box transcription factor 18)
- TBX20 (T-box transcription factor 20)
- DNAAF1 (dynein axonemal assembly factor 1)
- MEF2C (myocyte enhancer factor 2C)
- FOXN4 (forkhead box N4)
- CHRD (chordin)
- ACVR1 (activin A receptor type 1)
- CDC42 (cell division cycle 42)
- ECE1 (endothelin converting enzyme 1)
- FOLR1 (folate receptor alpha)
- NOTCH1 (notch receptor 1)
- DVL1 (dishevelled segment polarity protein 1)
- SOX17 (SRY-box transcription factor 17)

Gene list: GOBP_EMBRYONIC_HEART_TUBE_DEVELOPMENT
embryonic heart tube development
Exact source: GO:0035050
